Organism: Homo sapiens
Source: ChEA3 tissue library, heart
Content: genes co-expressed with the factor in samples of this tissue

Co-expressed genes (300):
CALHM2, FAM20C, SRPX, SUSD2, COL6A2, TWIST2, SIX2, COL6A1, SNED1, PPL, COL6A3, SBSN, LRP1, KCNS2, GDF5, XPNPEP2, CHI3L1, AOX1, IL1R1, C7, CSF1, EPS8, EPHX1, B3GNT9, CHST1,
GJD3, NPTX2, FBLN2, RPS6KA2, HGF, EHD2, AHR, GLIS1, TIMP1, PTGER2, OAF, MXRA8, CNR1, CHST2, GAS1, TNFRSF1A, NID1, SMARCD2, STK17B, EVC, ADAMTS2, CLEC11A, GGTLC4P, PCDHGA12, AKR1C3,
IL13RA2, EMILIN1, CAVIN3, GLT8D2, IGFBP4, H6PD, CD248, SLC45A1, PDGFRB, G6PD, SVEP1, STEAP1, PCSK1, UNC93B1, HMCN1, MVP, MAN2B1, RP11-301A5.2, IGFBP6, GGT5, APOE, MELTF, INMT, CPD, HSPG2,
TBC1D16, NUMBL, CTSL, HTRA1, SELENOM, NBL1, COPS8, TRADD, LOXL1, DPYSL2, ISLR, AP2A1, PCOLCE, LAMB1, LRRC17, PLAAT4, SLC66A1LP, TRAM2, MAN1A1, LAMC1, TRPS1, SLC41A2, LMNA, PML, SERPINF1,
SHISA3, PID1, HRH1, CLDN23, MGP, SPON2, ROM1, FBXL8, BLOC1S3, ADRA2A, PHETA2, CLMP, SPRY1, ABCC1, SLC38A10, AQP5, VAX2, LGALS1, ANKRD35, TNFRSF21, CA12, SOX9, TRIM38, TMCO4, COL5A3,
WFDC3, PCDH18, NHLRC4, PRR7, DACT2, NXPH4, ACVRL1, SSC5D, TGFBR2, AADAC, C1R, CERCAM, RCN3, MMP19, OSBPL5, DHX58, RAC2, LTBR, SNX9, CORO2B, CHI3L2, FAIM2, VASN, SERPINA3, AC092664.1,
SRPX2, ABHD14B, CYP26B1, SNAI2, BNIP3P26, SLC35E1P1, CYTH3, CCDC71L, PAMR1, FRMD8, GHDC, DEPTOR, LTC4S, ADCY3, TSPAN4, LGALS3, CUL4B, VGLL3, THEM5, NAGLU, SLC2A10, DSEL, SLC66A3, ARHGAP6, SHC1,
IL10RB, C2CD4D, TSPO, ANGPT2, CST3, AC073621.2, SARDH, PNMA2, S100A3, PC, GFPT2, VKORC1, MAN2B2, TMEM121, GLIS3, TMEM43, C3, ABHD15, ZMAT3, PARP3, PLPP1, PRR16, LRP11, COL4A4, SHFL,
SNTB2, LY6E, AKR1C2, KIF7, PLEC, ATL3, KAZALD1, HPS6, POM121L1P, CHPF, NPR2, BNIP3L, PRRX1, H2AJ, TNFSF11, LRRC32, PPARG, CAVIN1, JADE2, GCLM, AKR1C1, RP11-91P24.3, LYSMD2, IDUA, LAMA4,
GAA, MEIS3P1, TSHZ3, COL3A1, EBF3, MAB21L1, EVA1B, EFEMP1, NAGPA, SCARF2, THAP12P7, CTSA, PCDHB7, RBCK1, PDE7B, CDC42EP5, EGFR, RIN1, MXD4, SIDT2, SCARB2, BTN3A3, RNASEL, TMEM250, TMEM115,
ACE, TBC1D9B, OSR1, COL5A2, GXYLT2, LSP1, TM9SF1, CYGB, DPYD, PDGFRA, UBA52P6, PLBD2, P4HB, KHDRBS3, TMEM165, MYC, FAM194C, SOAT1, SNX33, MMP17, NHLRC1, EML3, QSOX1, IL6ST, NACC2,
EDEM1, ATP8B2, AC006538.4, IQSEC2, SKI, PDE1A, BTD, PLPPR2, MRC2, LRFN3, OLFML2B, CYBRD1, COXFA4L2, CTSO, CNRIP1, FKBP9, LAMB3, CDC42EP2, PCDHGB5, HR, COL5A1, TRNP1, DUSP23, ZHX3, ZFYVE28

Transcription factor: OSR2 (odd-skipped related transciption factor 2)
